wing
Homo sapiens, Harmonizome dataset GeneRIF Biological Term Annotations

1: One of the movable feathered or membranous paired appendages by means of which a bird, bat, or insect is able to fly; also: such an appendage even though rudimentary if possessed by an animal belonging to a group characterized by the power of flight. 2: Any of various anatomical structures especially of a flying fish or flying lemur providing means of limited flight. (BRENDA Tissue and Enzyme Source Ontology, BTO_0001463)

Set type: biological term
Association: gene-biological term associations from literature-supported statements describing functions of genes
Measurement: association by literature curation

Genes (3):
CBX3, EGFR, FOXC1
